Gene list: exocytosis
Organism: Homo sapiens
Source: Harmonizome dataset Phosphosite Textmining Biological Term Annotations
Set type: biological term
Association: protein-biological term associations by occurrence of biological term in abstracts of publications describing phosphosite on protein
Measurement: association by text-mining
A process of secretion by a cell that results in the release of intracellular molecules (e.g. hormones, matrix proteins) contained within a membrane-bounded vesicle by fusion of the vesicle with the plasma membrane of a cell. This is the process in which most molecules are secreted from eukaryotic cells. (Gene Ontology, GO_0006887)

Genes (60):
- AKT1 (AKT serine/threonine kinase 1)
- ANXA1 (annexin A1)
- ANXA2 (annexin A2)
- ANXA7 (annexin A7)
- AQP2 (aquaporin 2)
- ARHGDIA (Rho GDP dissociation inhibitor alpha)
- CADPS (calcium dependent secretion activator)
- CPLX1 (complexin 1)
- DMBT1 (deleted in malignant brain tumors 1)
- DNAJC5 (DnaJ heat shock protein family (Hsp40) member C5)
- EIF2S1 (eukaryotic translation initiation factor 2 subunit alpha)
- EXOC4 (exocyst complex component 4)
- EXOC7 (exocyst complex component 7)
- GORASP2 (golgi reassembly stacking protein 2)
- KCNA4 (potassium voltage-gated channel subfamily A member 4)
- KCNJ1 (potassium inwardly rectifying channel subfamily J member 1)
- LAT (linker for activation of T cells)
- LCP2 (lymphocyte cytosolic protein 2)
- LLGL1 (LLGL scribble cell polarity complex component 1)
- MAPK1 (mitogen-activated protein kinase 1)
- MAPK3 (mitogen-activated protein kinase 3)
- MARCKS (myristoylated alanine rich protein kinase C substrate)
- MYL12B (myosin light chain 12B)
- NCAM1 (neural cell adhesion molecule 1)
- NOLC1 (nucleolar and coiled-body phosphoprotein 1)
- NSF (N-ethylmaleimide sensitive factor, vesicle fusing ATPase)
- PAM (peptidylglycine alpha-amidating monooxygenase)
- PLD1 (phospholipase D1)
- PRKD1 (protein kinase D1)
- PTK2 (protein tyrosine kinase 2)
- PTK2B (protein tyrosine kinase 2 beta)
- PXN (paxillin)
- RIMS1 (regulating synaptic membrane exocytosis 1)
- RPH3A (rabphilin 3A)
- RPS6KA3 (ribosomal protein S6 kinase A3)
- SLC9A3 (solute carrier family 9 member A3)
- SNAP23 (synaptosome associated protein 23)
- SNAP25 (synaptosome associated protein 25)
- SNAPIN (SNAP associated protein)
- SNPH (syntaphilin)
- SNTB2 (syntrophin beta 2)
- SRC (SRC proto-oncogene, non-receptor tyrosine kinase)
- STX1A (syntaxin 1A)
- STX1B (syntaxin 1B)
- STXBP1 (syntaxin binding protein 1)
- STXBP2 (syntaxin binding protein 2)
- STXBP3 (syntaxin binding protein 3)
- STXBP5 (syntaxin binding protein 5)
- SYN1 (synapsin I)
- SYN2 (synapsin II)
- SYN3 (synapsin III)
- SYP (synaptophysin)
- SYT1 (synaptotagmin 1)
- SYT12 (synaptotagmin 12)
- SYT4 (synaptotagmin 4)
- SYT6 (synaptotagmin 6)
- TFRC (transferrin receptor)
- THOP1 (thimet oligopeptidase 1)
- TPD52 (tumor protein D52)
- VAMP7 (vesicle associated membrane protein 7)
